AMPA glutamate receptor activity
Homo sapiens, miEAA, miRPathDB GO Molecular function mature

microRNAs (1):
- hsa-miR-223-3p
